Hif1a (hypoxia inducible factor 1, alpha subunit)
Mus musculus, TFLink, small-scale evidence

Targets (67):
- Abcb1b (ATP-binding cassette, sub-family B member 1B): chromatin immunoprecipitation assay, inferred by curator [GTRD, TRED]; PMID 27924024, 17202159
- Angpt1 (angiopoietin 1): inferred by curator [TRED]; PMID 17202159
- Avp (arginine vasopressin): inferred by curator [TRED]; PMID 17202159
- Bace1 (beta-site APP cleaving enzyme 1): inferred by curator [TRRUST]; PMID 29087512, 17303576
- Bax (BCL2-associated X protein): chromatin immunoprecipitation assay, inferred by curator [GTRD, TRED]; PMID 27924024, 17202159
- Bcl2 (B cell leukemia/lymphoma 2): inferred by curator [TRED]; PMID 17202159
- Bhlhe40 (basic helix-loop-helix family, member e40): chromatin immunoprecipitation assay, inferred by curator [GTRD, TRED]; PMID 27924024, 17202159
- Bid (BH3 interacting domain death agonist): inferred by curator [TRED]; PMID 17202159
- Bsg (basigin): chromatin immunoprecipitation assay, inferred by curator [GTRD, TRRUST]; PMID 29087512, 27924024, 22678117
- Ca9 (carbonic anhydrase 9): inferred by curator [TRED]; PMID 17202159
- Casp9 (caspase 9): inferred by curator [TRED]; PMID 17202159
- Ccn2 (cellular communication network factor 2): inferred by curator [TRRUST]; PMID 15315937, 29087512
- Cdkn1a (cyclin dependent kinase inhibitor 1A): chromatin immunoprecipitation assay, inferred by curator [GTRD, TRED]; PMID 27924024, 17202159
- Cited2 (Cbp/p300-interacting transactivator, with Glu/Asp-rich carboxy-terminal domain, 2): chromatin immunoprecipitation assay, inferred by curator [GTRD, TRRUST]; PMID 27924024, 29087512, 16579983
- Crebbp (CREB binding protein): inferred by curator [TRRUST]; PMID 20948541, 29087512
- Ctsd (cathepsin D): chromatin immunoprecipitation assay, inferred by curator [GTRD, TRED]; PMID 27924024, 17202159
- Cxcl12 (C-X-C motif chemokine ligand 12): inferred by curator [TRED]; PMID 17202159
- Cygb (cytoglobin): inferred by curator [TRED]; PMID 17202159
- Dcx (doublecortin): inferred by curator [TRED]; PMID 17202159
- Ddit4 (DNA-damage-inducible transcript 4): chromatin immunoprecipitation assay, inferred by curator [GTRD, TRED]; PMID 27924024, 17202159
- Dll4 (delta like canonical Notch ligand 4): inferred by curator [TRRUST]; PMID 17045587, 29087512
- Egln1 (egl-9 family hypoxia-inducible factor 1): chromatin immunoprecipitation assay, inferred by curator [GTRD, TRED]; PMID 27924024, 17202159
- Eno1 (enolase 1, alpha non-neuron): chromatin immunoprecipitation assay, inferred by curator [GTRD, TRED]; PMID 27924024, 17202159
- Ep300 (E1A binding protein p300): chromatin immunoprecipitation assay, inferred by curator [GTRD, TRED]; PMID 27924024, 17202159
- Epo (erythropoietin): chromatin immunoprecipitation assay, inferred by curator [GTRD, TRED, TRRUST]; PMID 17712557, 27924024, 17202159, 21212189, 29087512, 8524640 and 1 more
- Epx (eosinophil peroxidase): inferred by curator [TRED]; PMID 17202159
- Fam162a (family with sequence similarity 162, member A): chromatin immunoprecipitation assay, inferred by curator [GTRD, TRRUST]; PMID 27924024, 29087512, 15082785
- Flt1 (FMS-like tyrosine kinase 1): inferred by curator [TRED]; PMID 17202159
- Fn1 (fibronectin 1): inferred by curator [TRED]; PMID 17202159
- G6pc1 (glucose-6-phosphatase catalytic subunit 1): inferred by curator [TRRUST]; PMID 22787137, 29087512
- Gbe1 (1,4-alpha-glucan branching enzyme 1): chromatin immunoprecipitation assay, inferred by curator [GTRD, TRED]; PMID 27924024, 17202159
- Hey1 (hairy/enhancer-of-split related with YRPW motif 1): inferred by curator [TRRUST]; PMID 17045587, 29087512
- Hey2 (hairy/enhancer-of-split related with YRPW motif 2): inferred by curator [TRRUST]; PMID 17045587, 29087512
- Hk1 (hexokinase 1): inferred by curator [TRED]; PMID 17202159
- Hmox1 (heme oxygenase 1): chromatin immunoprecipitation assay, inferred by curator [GTRD, TRED, TRRUST]; PMID 17202159, 29087512, 27924024, 23528251
- Itgb2 (integrin beta 2): inferred by curator [TRED]; PMID 17202159
- Krt14 (keratin 14): inferred by curator [TRED]; PMID 17202159
- Krt18 (keratin 18): inferred by curator [TRED]; PMID 17202159
- Krt19 (keratin 19): inferred by curator [TRED]; PMID 17202159
- Map2k4 (mitogen-activated protein kinase kinase 4): inferred by curator [TRED]; PMID 17202159
- Mdk (midkine): inferred by curator [TRRUST]; PMID 15197188, 29087512
- Mmp2 (matrix metallopeptidase 2): inferred by curator [TRED]; PMID 17202159
- Mt1 (metallothionein 1): chromatin immunoprecipitation assay, inferred by curator [GTRD, TRRUST]; PMID 29087512, 27924024, 18337454
- Myocd (myocardin): inferred by curator [TRRUST]; PMID 15197188, 29087512
- Nkx3-1 (NK3 homeobox 1): inferred by curator [TRED]; PMID 17202159
- P4ha1 (procollagen-proline, 2-oxoglutarate 4-dioxygenase (proline 4-hydroxylase), alpha 1 polypeptide): chromatin immunoprecipitation assay, inferred by curator [GTRD, TRED]; PMID 27924024, 17202159
- P4hb (prolyl 4-hydroxylase, beta polypeptide): chromatin immunoprecipitation assay, inferred by curator [GTRD, TRED]; PMID 27924024, 17202159
- Pdgfb (platelet derived growth factor subunit B): inferred by curator [TRED]; PMID 17202159
- Pfkfb3 (6-phosphofructo-2-kinase/fructose-2,6-biphosphatase 3): chromatin immunoprecipitation assay, inferred by curator [GTRD, TRED, TRRUST]; inferred by curator [TRED, TRRUST]; PMID 14623077, 17202159, 29087512, 27924024; chromatin immunoprecipitation assay, inferred by curator [GTRD, TRRUST]; inferred by curator [TRRUST]; PMID 14623077, 29087512, 27924024
- Pgf (placental growth factor): inferred by curator [TRED]; PMID 17202159
- Pgk1 (phosphoglycerate kinase 1): chromatin immunoprecipitation assay, inferred by curator [GTRD, TRED]; PMID 27924024, 17202159
- Plaur (plasminogen activator, urokinase receptor): inferred by curator [TRED]; PMID 17202159
- Plod1 (procollagen-lysine, 2-oxoglutarate 5-dioxygenase 1): inferred by curator [TRED]; PMID 17202159
- Plod2 (procollagen lysine, 2-oxoglutarate 5-dioxygenase 2): chromatin immunoprecipitation assay, inferred by curator [GTRD, TRED]; PMID 27924024, 17202159
- Ppara (peroxisome proliferator activated receptor alpha): inferred by curator [TRED]; PMID 17202159
- Ptgfr (prostaglandin F receptor): inferred by curator [TRED]; PMID 17202159
- Ptgs2 (prostaglandin-endoperoxide synthase 2): inferred by curator [TRRUST]; PMID 21149600, 29087512
- Retnla (resistin like alpha): inferred by curator [TRED]; PMID 17202159
- Senp2 (SUMO/sentrin specific peptidase 2): chromatin immunoprecipitation assay, inferred by curator [GTRD, TRED]; PMID 27924024, 17202159
- Serpine1 (serine (or cysteine) peptidase inhibitor, clade E, member 1): inferred by curator [TRRUST]; PMID 29087512, 17197388
- Slc2a1 (solute carrier family 2 (facilitated glucose transporter), member 1): chromatin immunoprecipitation assay, inferred by curator [GTRD, TRED]; PMID 27924024, 17202159
- Snai1 (snail family zinc finger 1): inferred by curator [TRRUST]; PMID 29087512, 21257819
- Sumo1 (small ubiquitin-like modifier 1): inferred by curator [TRED]; PMID 17202159
- Tff3 (trefoil factor 3, intestinal): inferred by curator [TRED]; PMID 17202159
- Tgfb3 (transforming growth factor, beta 3): inferred by curator [TRED]; PMID 17202159
- Tuft1 (tuftelin 1): inferred by curator [TRRUST]; PMID 29087512, 22243227
- Vegfa (vascular endothelial growth factor A): chromatin immunoprecipitation assay, inferred by curator [GTRD, TRED, TRRUST]; PMID 17053163, 14707731, 23560444, 11749701, 14633603, 19016766 and 6 more
